PMC9338297-41467 2022 32171 MOESM12 ESM.xlsx-FGR Significant means-Unnamed 4 FGR
Homo sapiens, Enrichr library Rummagene kinases

Study: PMC9338297
Set type: gene sets mined from supplementary tables of open-access papers
Resource: https://rummagene.com/

Genes (303):
GDF6, CEACAM6, CXCL13, GDF3, NRG4, AGRP, GUCA2B, XCL2, IFNB1, MST1, MST1L, L1CAM, POMC, SELE, PYY3, TFF1, GRN, VEGFC, CXCR1, RSPO4, SORT1, EGFR, GRP, AMH, FGFR3,
SPP1, ANGPT2, SELPLG, EFNB1, WNT5A, EFNA2, SEMA3A, PROS1, ADORA2A, ICOS, GDF9, SELP, TNFSF10, EGF, GH2, EDA, LGALS9C, KLRG1, PLXNC1, ENHO, EFNA5, EREG, NTF4, ROR1, ARTN,
DLK1, DLL3, TNFSF12-TNFSF13, EFNB2, CD177, QRFP, NPPC, BTC, PROK1, KNG1, CXCL9, CD34, INSL6, PDGFB, FASLG, CSF1, RLN3, CCL3, RIF1, FGFR1, LGALS9, RLN2, GAS6, ANGPT4, FGF2,
CCL3L1, CCL18, APP, PDGFC, PDGFA, NRTN, PDGFD, PF4V1, PF4, PDCD1LG2, CCL17, ANGPT1, FCER2, GUCA2A, CCL28, WNT7B, WNT7A, RLF, FLT1, PROK2, SEMA3E, CD40LG, TIGIT, CD274, CSH1,
CD74, CD160, SCT, TNFSF15, SEMA7A, EPHA4, PSG3, EFNA4, JAG1, CXCR3, GDF10, GDF11, LTBR, CEACAM5, CCL21, BMP3, BMP2, CXCL12, IFNK, EPGN, EFNA1, IL34, CCL25, PSG9, CCR3,
CDH1, CCL20, TGFBR3, FGFR4, NGF, CXCL5, TNFSF14, EPHB2, DSC2, PPBP, WNT2B, ENTPD1, WNT1, BMP8A, F11R, CCL3L3, IL24, RLN1, LRP1, ANXA1, VIP, CXCL1, PSG4, DLL4, TNFRSF1A,
PTN, DPP4, WNT4, FZD1, GDF5, SAA2, SEMA6D, PTHLH, CADM1, DLL1, SAA1, PTPRC, NOTCH2, BMP4, SELL, RSPO3, IFNE, CD52, GHRH, TNFSF4, CCL19, LGALS9B, RARRES2, CAMP, CCR5,
CCL2, GHRL, NRG1, ADCYAP1, IGF2, VCAM1, IGF1R, FGF1, CSF2, CXCL16, XCL1, ACKR2, GPR25, CCL7, WNT2, FGF8, THPO, EDN2, HBEGF, JAM3, FGFR2, PSPN, RYK, GAL, BMP15,
FGF5, CORT, BMP6, PECAM1, C5, SIRPA, FLT3LG, IL13, SEMA4C, NRP2, CD70, CD24, TNF, RIPK1, TNFSF13B, CXCL6, JAM2, BTLA, ALCAM, TNFSF18, APELA, CCL27, SEMA5A, HGF, TNFSF12,
THY1, CXCL10, EPHA7, TNFSF9, PSG7, IL15, NTF3, APLN, CD28, NRG2, CXCL3, LTA, C3, CCL13, CX3CL1, TGFB2, AREG, GH1, ADM, TNFSF11, CD80, NPR1, CCL5, NGFR, PYY,
TGFA, CCL22, CD200, TNFSF13, NTRK2, CCL1, PLAUR, AVPR1A, KDR, BMP8B, CSH2, CD86, PSG8, GDNF, FGF9, CEACAM1, ICAM1, NRP1, CXCL2, IL6, PTPRZ1, PSG6, BMP7, CCL24, CCL8,
GP1BA, TTR, NPPB, NTRK1, CSHL1, BMP5, CCL11, TNFSF8, JAG2, CEACAM7, CXCL17, SEMA4G, KITLG, SEMA4A, SPN, FAS, RSPO1, SEMA4D, CSF3, CD44, SCGB3A1, IFNG, PSG1, ADRB2, EFNB3,
EFNA3, BDNF, FGF7
